Signature: Pancreas_Cui07_63genes
Species: Homo sapiens
Database: GeneSigDB
Description: Table 1. Overexpressed genes under glucose-deprived conditions
Tissue: Pancreas
Study organism: Human
Platform: Custom cDNA Array
Source paper: PMID 17409444, Table11

Genes (47):
ANLN ART3 ASNS B3GNT6 BMAL1 CALR CANX CBR3 CDT1 CLGN DNAJB11 DNAJC3 EIF2AK3 ELF3 FKBP2 FUT1 GABARAPL3 GFAP GFPT1 GOT1 GSDME KCNF1 KDELR2 KIF5C NDUFB3
NEU1 OCLN PCK2 PDIA4 PDIA6 PIGA PPEF2 PPIB PRAME PREB PRKCZ PYCR1 RELB RRM2 SARS1 SEMG1 SLC3A2 TFRC TRPS1 TXNIP TXNRD1 ZAP70
